Phenotype: absent inner cell mass
Species: Mus musculus
Database: Mouse Genome Informatics, Mammalian Phenotype annotations of single-gene genotypes
Description: absence of the cells of the blastocyst that develop into the body of the embryo
Identifier: MP:0004964
Parent terms: is a abnormal inner cell mass morphology

Genes whose perturbation gives this phenotype (30):
- Tbcc (tubulin-specific chaperone C): Tbcc<em1(IMPC)J>/Tbcc<em1(IMPC)J>
- Incenp (inner centromere protein): Incenp<tm1Khac>/Incenp<tm1Khac> PMID:10369859
- Gmnn (geminin): Gmnn<Gt(XT0615)Wtsi>/Gmnn<Gt(XT0615)Wtsi> PMID:16847348
- Ctcf (CCCTC-binding factor): Ctcf<tm1.1Gfili>/Ctcf<tm1.1Gfili> PMID:22532833
- Osbp (oxysterol binding protein): Osbp<em1(IMPC)Tcp>/Osbp<em1(IMPC)Tcp>
- Ctnna1 (catenin alpha 1): Ctnna1<Gt(pGT1.8geo)4Pgr>/Ctnna1<Gt(pGT1.8geo)4Pgr> PMID:9023354
- Eny2 (ENY2 transcription and export complex 2 subunit): Eny2<em1(IMPC)Bay>/Eny2<em1(IMPC)Bay>
- Fen1 (flap structure specific endonuclease 1): Fen1<tm1Klng>/Fen1<tm1Klng> PMID:12861020
- Pdcd7 (programmed cell death 7): Pdcd7<em1(IMPC)Mbp>/Pdcd7<em1(IMPC)Mbp>
- Racgap1 (Rac GTPase-activating protein 1): Racgap1<Gt(pSABetageo)11Huy>/Racgap1<Gt(pSABetageo)11Huy> PMID:11287179
- Tubgcp2 (tubulin, gamma complex component 2): Tubgcp2<em1(IMPC)Tcp>/Tubgcp2<em1(IMPC)Tcp>
- Tada3 (transcriptional adaptor 3): Tada3<tm1.2Viba>/Tada3<tm1.2Viba> PMID:22736770
- Pot1a (protection of telomeres 1A): Pot1a<Gt(RRA096)Byg>/Pot1a<Gt(RRA096)Byg> PMID:16839877
- Taf12 (TATA-box binding protein associated factor 12): Taf12<em1(IMPC)Mbp>/Taf12<em1(IMPC)Mbp> PMID:38593904
- Trrap (transformation/transcription domain-associated protein): Trrap<tm1.1Zqw>/Trrap<tm1.1Zqw> PMID:11544477
- Scfd1 (Sec1 family domain containing 1): Scfd1<em1(IMPC)Tcp>/Scfd1<em1(IMPC)Tcp>
- Polr1b (polymerase (RNA) I polypeptide B): Polr1b<Gt(Ayu8019)Imeg>/Polr1b<Gt(Ayu8019)Imeg> PMID:18023416
- Gnl3 (guanine nucleotide binding protein nucleolar 3): Gnl3<Gt(S4-4B1)Sor>/Gnl3<Gt(S4-4B1)Sor> PMID:22689653
- Thoc1 (THO complex 1): Thoc1<tm1Dwg>/Thoc1<tm1Dwg> PMID:16705185
- Mga (MAX gene associated): Mga<Gt(E153E01)Wrst>/Mga<Gt(E153E01)Wrst> PMID:25516968
- Emg1 (EMG1 N1-specific pseudouridine methyltransferase): Emg1<tm1Hdin>/Emg1<tm1Hdin> PMID:20858271
- Nup93 (nucleoporin 93): Nup93<em1(IMPC)Mbp>/Nup93<em1(IMPC)Mbp>
- Pou5f1 (POU domain, class 5, transcription factor 1): Pou5f1<tm1Cgre>/Pou5f1<tm1Cgre> PMID:9814708
- Mcrs1 (microspherule protein 1): Mcrs1<tm1.1(KOMP)Vlcg>/Mcrs1<tm1.1(KOMP)Vlcg> PMID:31671403
- Taf5 (TATA-box binding protein associated factor 5): Taf5<em1(IMPC)J>/Taf5<em1(IMPC)J> PMID:38593904
- Haus4 (HAUS augmin-like complex, subunit 4): Haus4<em1(IMPC)J>/Haus4<em1(IMPC)J>
- Itgb1 (integrin beta 1 (fibronectin receptor beta)): Itgb1<tm1Mlkn>/Itgb1<tm1Mlkn> PMID:16618804; Itgb1<tm1.1Efu>/Itgb1<tm1.1Efu> PMID:16618804
- Csnk2b (casein kinase 2, beta polypeptide): Csnk2b<tm1.2Bb>/Csnk2b<tm1.2Bb> PMID:12529396
- Nelfb (negative elongation factor complex member B): Nelfb<tm1.2Roli>/Nelfb<tm1.2Roli> PMID:19340312
- Dmbt1 (deleted in malignant brain tumors 1): Dmbt1<tm1Qaa>/Dmbt1<tm1Qaa> PMID:15452149
